GO term: cytoplasmic translation
Species: Candida albicans SC5314
Database: Gene Ontology annotations
Description: The chemical reactions and pathways resulting in the formation of a protein in the cytoplasm. This is a ribosome-mediated process in which the information in messenger RNA (mRNA) is used to specify the sequence of amino acids in the protein.
Identifier: GO:0002181
Parent terms: is a translation
Child terms with annotated genes: cytoplasmic translational elongation (137); cytoplasmic translational initiation (19); cytoplasmic translational termination (2)
Aspect: biological process
Evidence codes: IBA biological aspect of ancestor; IEA electronic annotation; TAS traceable author statement

Genes annotated directly (4):
- RDN5 (5S ribosomal RNA): acts upstream of or within, TAS PMID:15123810
- CEF3 (translation elongation factor EF-3): acts upstream of or within, IEA
- RDN58 (5.8S ribosomal RNA): acts upstream of or within, TAS PMID:8233804
- RDN25 (25S ribosomal RNA): acts upstream of or within, TAS PMID:8464743

Genes annotated directly: involved in, IBA (32):
RPL29, RPS8A, RPL38, RPS21B, RPP1A, CAALFM_C301520CA, RPL20B, RPP0, RPL42, RPL17B, CAALFM_C404390WA, DRG1, CAALFM_C307400WA, RPL15A, RPL6, GIR2, CAALFM_C205710CA, RPP1B, CAALFM_C205410WA, RPL39, CAALFM_C102330CA, RPL18, CAALFM_CR08480CA, CAALFM_C700490CA, YST1,
RPS24, RPL24A, RPL2, SES1, CAALFM_C106470WA, CAALFM_C504900CA, RPL9B

Further genes annotated to more specific terms (158):
ARC1, ASC1, CAALFM_C101900CA, CAALFM_C207610CA, CAALFM_C400770CA, CAALFM_C406170CA, CAALFM_C502660CA, CAALFM_C601350WA, CAALFM_C704260WA, CAALFM_CR01820WA, CAALFM_CR03330WA, CAM1-1, DED1, DOM34, ERF1, GCD1, GCD11, GCD2, GCD6, GCD7, GCN3, RPG1A, RPP2A, RPP2B, SUI3,
SUP35, tA(AGC)1, tA(AGC)2, tA(AGC)3, tA(AGC)4, tA(AGC)5, tA(AGC)7, tA(UGC)1, tA(UGC)2, tC(GCA)1, tC(GCA)2, tD(GUC)2, tD(GUC)3, tD(GUC)4, tD(GUC)5, tD(GUC)6, tD(GUC)7, tE(CUC)1, tE(UUC)1, tE(UUC)2, tE(UUC)3, tE(UUC)4, tE(UUC)5, tE(UUC)6, tE(UUC)7,
TEF1, tF(GAA)1, tF(GAA)2, tF(GAA)3, tF(GAA)4, tF(GAA)5, tG(CCC)1, tG(GCC)1, tG(GCC)2, tG(GCC)3, tG(GCC)4, tG(GCC)5, tG(GCC)6, tG(UCC)1, tG(UCC)2, tH(GUG)1, tH(GUG)3, tI(AAU)1, tI(AAU)2, tI(AAU)3, tI(AAU)4, tI(AAU)5, tI(UAU)1, TIF, TIF3,
TIF33, TIF34, TIF5, tK(CUU)1, tK(CUU)2, tK(UUU)1, tK(UUU)2, tK(UUU)3, tK(UUU)4, tK(UUU)5, tL(AAG)1, tL(AAG)2, tL(CAA)1, tL(CAA)2, tL(CAA)3, tL(CAA)4, tL(CAA)5, tL(CAA)6, tL(UAA)1, tL(UAA)2, tL(UAA)3, tL(UAA)4, tL(UAA)5, tM(CAU)1, tM(CAU)2,
tM(CAU)3, tM(CAU)4, tN(GUU)1, tN(GUU)2, tN(GUU)3, tN(GUU)4, tP(AGG)1, tP(UGG)1, tP(UGG)2, tP(UGG)3, tP(UGG)4, tP(UGG)5, tQ(CUG)1, tQ(UUG)1, tQ(UUG)3, tQ(UUG)4, tQ(UUG)5, tR(ACG)1, tR(ACG)2, tR(CCG)1, tR(CCU)1, tR(UCU)1, tR(UCU)2, tR(UCU)3, tR(UCU)4,
tR(UCU)5, tS(AGA)1, tS(AGA)2, tS(AGA)3, tS(AGA)4, tS(CAG)1, tS(CGA)1, tS(GCU)1, tS(GCU)2, tS(UGA)1, tS(UGA)2, tS(UGA)3, tT(AGU)1, tT(AGU)3, tT(AGU)4, tT(AGU)6, tT(CGU)1, tT(UGU)1, tT(UGU)2, tV(AAC)1, tV(AAC)2, tV(AAC)3, tV(AAC)4, tV(AAC)5, tV(AAC)6,
tV(CAC)1, tV(UAC)1, tW(CCA)1, tW(CCA)2, tY(GUA)1, tY(GUA)2, tY(GUA)3, tY(GUA)4
